Gene group: G protein subunits alpha (GNA)
Species: Homo sapiens
Database: HGNC gene groups
Description: This family consists of the G protein alpha subunit, which acts as a weak GTPase. G protein classes are defined based on the sequence and function of their alpha subunits, which in mammals fall into several sub-types: G(S)alpha, G(Q)alpha, G(I)alpha, transducin and G(12)alpha; there are also fungal and plant classes of alpha subunits. The alpha subunit consists of two domains: a GTP-binding domain and a helical insertion domain ( INTERPRO ). The GTP-binding domain is homologous to Ras-like small GTPases, and includes switch regions I and II, which change conformation during activation. The switch regions are loops of alpha-helices with conformations sensitive to guanine nucleotides. The helical insertion domain is inserted into the GTP-binding domain before switch region I and is unique to heterotrimeric G proteins. This helical insertion domain functions to sequester the guanine nucleotide at the interface with the GTP-binding domain and must be displaced to enable nucleotide dissociation.
Identifier: HGNC group 1425
Parent terms: subgroup of Heterotrimeric G proteins; subgroup of GTPases
Child terms with annotated genes: G protein subunits alpha, group s (2); G protein subunits alpha, group q (4); G protein subunits alpha, group i (GNAI) (8); G protein subunits alpha, group 12/13 (2)

G protein subunits alpha, group s (2):
GNAL, GNAS

G protein subunits alpha, group q (4):
- GNA11 (G protein subunit alpha 11)
- GNA14 (G protein subunit alpha 14)
- GNA15 (G protein subunit alpha 15)
- GNAQ (G protein subunit alpha q)

G protein subunits alpha, group i (GNAI) (8):
- GNAI1 (G protein subunit alpha i1)
- GNAI2 (G protein subunit alpha i2)
- GNAI3 (G protein subunit alpha i3)
- GNAO1 (G protein subunit alpha o1)
- GNAT1 (G protein subunit alpha transducin 1)
- GNAT2 (G protein subunit alpha transducin 2)
- GNAT3 (G protein subunit alpha transducin 3)
- GNAZ (G protein subunit alpha z)

G protein subunits alpha, group 12/13 (2):
GNA12, GNA13
